Organism: Homo sapiens
Source: Harmonizome dataset MiRTarBase microRNA Targets
Set type: microRNA
Association: target gene-microRNA associations from low-throughput or high-throughput microRNA targeting studies
Measurement: association by data aggregation

Genes (25):
MEOX2, MAFB, HOXA10, ESR1, BMPR2, KLF4, RAB5A, ATXN1, LDLR, ATG2B, SMAD5, ACVR1, CSF1, DICER1, HOXA5, CTSA, MET, SMAD4, IFITM1, PPARG, TAC1, RUNX3, DNM2, APP, STK38L

Gene list: hsa-miR-130a-3p
Link: http://mirtarbase.mbc.nctu.edu.tw/php/detail.php?mirtid=MIRT000958
